Relations of Homo sapiens SLC38A7 in curated interaction databases, through Pathway Commons

SLC38A7 interacts with ACBD5 (IntAct/BioGRID) [PMID 32296183]; ACTL6B (IntAct/BioGRID) [PMID 28514442]; AMIGO1 (IntAct/BioGRID) [PMID 32296183]; APH1A (IntAct/BioGRID) [PMID 32296183]; AQP2 (IntAct/BioGRID) [PMID 32296183]; AQP9 (IntAct/BioGRID) [PMID 32296183]; ARL13B (IntAct/BioGRID) [PMID 32296183]; ATP6V0C (BioGRID) [PMID 35561222]; ATP6V0D1 (BioGRID) [PMID 35561222]; ATP6V1A (BioGRID) [PMID 35561222]; BTNL9 (IntAct/BioGRID) [PMID 32296183]; CA14 (IntAct/BioGRID) [PMID 28514442, 33961781]; CFTR (IntAct) [PMID 35156780]; CLCN7 (IntAct/BioGRID) [PMID 32296183]; CLDN7 (IntAct/BioGRID) [PMID 32296183]; CLEC10A (IntAct/BioGRID) [PMID 32296183]; CPLX4 (IntAct/BioGRID) [PMID 32296183]; CREB3L3 (IntAct/BioGRID) [PMID 32296183]; CRELD1 (BioGRID) [PMID 33961781]; CYB561 (IntAct/BioGRID) [PMID 32296183]; CYB5R3 (IntAct/BioGRID) [PMID 32296183]; EBP (IntAct) [PMID 32296183]; EDA (IntAct/BioGRID) [PMID 32296183]; EEF1A2 (IntAct/BioGRID) [PMID 28514442, 33961781]; ERGIC3 (IntAct/BioGRID) [PMID 32296183].
SLC38A7 interacts with ERP29 (IntAct/BioGRID) [PMID 32296183]; ETF1 (IntAct/BioGRID) [PMID 28514442, 33961781]; EVI2B (IntAct/BioGRID) [PMID 32296183]; FAM209A (IntAct/BioGRID) [PMID 32296183]; FCER1G (BioGRID) [PMID 32296183]; FKBP7 (IntAct/BioGRID) [PMID 32296183]; GGA1 (IntAct/BioGRID) [PMID 28514442, 33961781]; GJA8 (IntAct/BioGRID) [PMID 32296183]; GJB5 (IntAct/BioGRID) [PMID 32296183]; GPR152 (IntAct/BioGRID) [PMID 32296183]; GPR42 (IntAct/BioGRID) [PMID 32296183]; HHLA2 (IntAct) [PMID 32296183]; IL10RA (IntAct/BioGRID) [PMID 32296183]; KIR2DL3 (IntAct/BioGRID) [PMID 32296183]; LAMP1 (IntAct/BioGRID) [PMID 28514442, 33961781]; LAMP2 (BioGRID) [PMID 35561222]; LAMTOR1 (BioGRID) [PMID 35561222]; LAMTOR2 (BioGRID) [PMID 35561222]; LAMTOR3 (BioGRID) [PMID 35561222]; LAMTOR4 (BioGRID) [PMID 35561222]; LMNA (BioGRID) [PMID 24623722]; LY6G6C (IntAct/BioGRID) [PMID 32296183]; LYVE1 (IntAct/BioGRID) [PMID 32296183]; MLST8 (BioGRID) [PMID 35561222]; MMGT1 (IntAct/BioGRID) [PMID 32296183].
SLC38A7 interacts with MTOR (BioGRID) [PMID 35561222]; MUC1 (IntAct/BioGRID) [PMID 32296183]; ODF4 (IntAct/BioGRID) [PMID 32296183]; OPRM1 (IntAct/BioGRID) [PMID 32296183]; PANX1 (IntAct/BioGRID) [PMID 32296183]; PDCD1LG2 (IntAct/BioGRID) [PMID 32296183]; PDE2A (BioGRID) [PMID 33087821]; PDPN (BioGRID) [PMID 33961781]; PLD3 (BioGRID) [PMID 35007762]; RNF5 (IntAct/BioGRID) [PMID 25416956, 32296183]; RPTOR (BioGRID) [PMID 35561222]; SAR1A (IntAct) [PMID 32296183]; SCN3B (IntAct/BioGRID) [PMID 32296183]; SERP2 (IntAct/BioGRID) [PMID 32296183]; SHISAL1 (IntAct/BioGRID) [PMID 32296183]; SLC10A1 (IntAct/BioGRID) [PMID 32296183]; SLC16A2 (BioGRID) [PMID 32296183]; SLC18A1 (IntAct/BioGRID) [PMID 32296183]; SLC22A6 (IntAct/BioGRID) [PMID 28514442, 33961781]; SLC23A2 (BioGRID) [PMID 32296183]; SLC30A2 (IntAct/BioGRID) [PMID 32296183]; SLC38A9 (BioGRID) [PMID 35561222]; SLC6A15 (IntAct) [PMID 32296183]; SPINT1 (IntAct/BioGRID) [PMID 32296183]; SSMEM1 (IntAct/BioGRID) [PMID 32296183].
SLC38A7 interacts with SYPL2 (IntAct/BioGRID) [PMID 32296183]; TCEA1 (IntAct/BioGRID) [PMID 28514442]; TMEM192 (BioGRID) [PMID 35561222]; TMEM237 (IntAct/BioGRID) [PMID 32296183]; TMEM52B (IntAct/BioGRID) [PMID 32296183]; TMPRSS11B (IntAct/BioGRID) [PMID 28514442, 33961781]; TMPRSS2 (IntAct) [PMID 32296183]; TSPAN8 (IntAct/BioGRID) [PMID 32296183]; VRK1 (IntAct/BioGRID) [PMID 28514442]; YIPF6 (IntAct/BioGRID) [PMID 32296183].